# Neurodevelopmental Disorder with or without Autistic Features and/or Structural Brain Abnormalities

Organism: Homo sapiens
Source: Rat Genome Database disease ontology annotations
Evidence codes: IAGP association of genotype and phenotype

An early-onset neurologic disorder characterized by global developmental delay, poor or absent speech and language development, and behavioral abnormalities reminiscent of autism spectrum disorder or Angelman syndrome. (OMIM)

Genes annotated directly (1):
- NOVA2 (NOVA alternative splicing regulator 2): IAGP from ClinVar; IAGP from OMIM; IAGP from ClinVar PMID:25741868

Identifier: DOID:9001712
Synonyms: NEDASB; NOVA2-RELATED CONDITION
Parent terms: is a autistic disorder; is a Neurodevelopmental Disorders; is a Nervous System Malformations
